ABL messenger RNA (ABL mRNA)
Therapeutic Target Database, discontinued target

Gene: ABL1
Synonyms: p150 (mRNA); Proto-oncogene tyrosine-protein kinase ABL1 (mRNA); Proto-oncogene c-Abl (mRNA); JTK7 (mRNA); C-ABL (mRNA); Abl (mRNA); Abelson tyrosine-protein kinase 1 (mRNA); Abelson murine leukemia viral oncogene homolog 1 (mRNA)
Class: mRNA target
EC number: EC 2.7.10.2
Function: Coordinates actin remodeling through tyrosine phosphorylation of proteins controlling cytoskeleton dynamics like WASF3 (involved in branch formation); ANXA1 (involved in membrane anchoring); DBN1, DBNL, CTTN, RAPH1 and ENAH (involved in signaling); or MAPT and PXN (microtubule-binding proteins). Phosphorylation of WASF3 is critical for the stimulation of lamellipodia formation and cell migration. Involved in the regulation of cell adhesion and motility through phosphorylation of key regulators of these processes such as BCAR1, CRK, CRKL, DOK1, EFS or NEDD9. Phosphorylates multiple receptor tyrosine kinases and more particularly promotes endocytosis of EGFR, facilitates the formation of neuromuscular synapses through MUSK, inhibits PDGFRB-mediated chemotaxis and modulates the endocytosis of activated B-cell receptor complexes. Other substrates which are involved in endocytosis regulation are the caveolin (CAV1) and RIN1. Moreover, ABL1 regulates the CBL family of ubiquitin ligases that drive receptor down-regulation and actin remodeling. Phosphorylation of CBL leads to increased EGFR stability. Involved in late-stage autophagy by regulating positively the trafficking and function of lysosomal components. ABL1 targets to mitochondria in response to oxidative stress and thereby mediates mitochondrial dysfunction and cell death. In response to oxidative stress, phosphorylates serine/threonine kinase PRKD2 at 'Tyr-717'. ABL1 is also translocated in the nucleus where it has DNA-binding activity and is involved in DNA-damage response and apoptosis. Many substrates are known mediators of DNA repair: DDB1, DDB2, ERCC3, ERCC6, RAD9A, RAD51, RAD52 or WRN. Activates the proapoptotic pathway when the DNA damage is too severe to be repaired. Phosphorylates TP73, a primary regulator for this type of damage-induced apoptosis. Phosphorylates the caspase CASP9 on 'Tyr-153' and regulates its processing in the apoptotic response to DNA damage. Phosphorylates PSMA7 that leads to an inhibition of proteasomal activity and cell cycle transition blocks. ABL1 acts also as a regulator of multiple pathological signaling cascades during infection. Several known tyrosine-phosphorylated microbial proteins have been identified as ABL1 substrates. This is the case of A36R of Vaccinia virus, Tir (translocated intimin receptor) of pathogenic E. coli and possibly Citrobacter, CagA (cytotoxin-associated gene A) of H. pylori, or AnkA (ankyrin repeat-containing protein A) of A. phagocytophilum. Pathogens can highjack ABL1 kinase signaling to reorganize the host actin cytoskeleton for multiple purposes, like facilitating intracellular movement and host cell exit. Finally, functions as its own regulator through autocatalytic activity as well as through phosphorylation of its inhibitor, ABI1. Regulates T-cell differentiation in a TBX21-dependent manner. Phosphorylates TBX21 on tyrosine residues leading to an enhancement of its transcriptional activator activity. Non-receptor tyrosine-protein kinase that plays a role in many key processes linked to cell growth and survival such as cytoskeleton remodeling in response to extracellular stimuli, cell motility and adhesion, receptor endocytosis, autophagy, DNA damage response and apoptosis.

Drugs by highest clinical status
Discontinued in Phase 2: G-1128
Investigative: GNF-5 (inhibitor); PMID23441572C24 (inhibitor); PMID21561767C8h (inhibitor); PP121 (inhibitor); PMID24900538C2c (inhibitor)
